Signature: Breast_Creighton09_92genes
Species: Homo sapiens
Database: GeneSigDB
Description: Additional File 3v. The complete list of genes in the ER+/PR+ and ER?/PR? signatures ER+PR+_signature_down; if number in van't Veer 70-gene signature column is greater than zero  correlated with poor prognosis; if less than zero  correlated with good prognosis.
Tissue: Breast
Study organism: Human
Platform: affy_U133A
Source paper: PMID 18425577, TableS3c1

Genes (81):
EZH2, ORC6, CHST11, PNP, GJB3, TMEM132A, HJURP, TPX2, CCL18, BLM, CDK1, PLA2G2D, ZWINT, DHCR7, CCNE1, CHEK1, E2F1, CDK16, SLC15A1, LMNB1, HPCAL1, PSMD12, GALNT14, JPT1, BORA,
PKMYT1, PRKX, GGTLC1, CEP55, KNTC1, SHCBP1, UGGT1, HLA-F, CCNA2, IGF2R, APOBEC3B, HAUS7, KIFC1, LAD1, UBE2C, ESPL1, DDX39A, PRC1, CDCA8, RUBCN, PDXK, CENPA, SEL1L3, KPNA2, ISG20,
FANCI, BUB1, SLC7A5, DESI1, CRLF3, CFLAR, LRP8, ADAM17, S100A8, PIM2, GTSE1, RRM2, TRIP13, MKI67, IGHV3-9, APOE, RNASEH1, STK24, DNAJC9, AQP9, SPAG5, NEIL3, IGHV3-21, MCM5, NUSAP1,
MELK, SPCS3, FUT3, SLC16A3, DNA2, RFWD3
